# IRGQ

Organism: Homo sapiens
Source: miEAA, miRTarBase mature

microRNAs (121):
hsa-miR-4478, hsa-miR-5699-3p, hsa-miR-1913, hsa-miR-149-3p, hsa-miR-363-3p, hsa-miR-10b-5p, hsa-miR-6818-3p, hsa-miR-939-3p, hsa-miR-361-3p, hsa-miR-2392, hsa-miR-5186, hsa-miR-766-3p, hsa-miR-6836-3p, hsa-miR-7847-3p, hsa-miR-1247-3p, hsa-miR-25-5p, hsa-miR-451b, hsa-miR-3160-3p, hsa-miR-18a-5p, hsa-miR-593-3p, hsa-miR-6877-3p, hsa-miR-485-5p, hsa-miR-29c-3p, hsa-miR-3612, hsa-miR-4421,
hsa-miR-3187-5p, hsa-miR-6851-5p, hsa-miR-4252, hsa-miR-940, hsa-miR-4325, hsa-miR-6895-3p, hsa-miR-1292-3p, hsa-miR-520f-5p, hsa-miR-3152-5p, hsa-miR-619-3p, hsa-miR-34a-5p, hsa-miR-6848-3p, hsa-miR-196a-3p, hsa-miR-331-3p, hsa-miR-5189-5p, hsa-miR-650, hsa-miR-6883-5p, hsa-miR-423-3p, hsa-miR-92b-3p, hsa-miR-661, hsa-miR-1227-3p, hsa-miR-3614-5p, hsa-miR-4707-3p, hsa-miR-550b-2-5p, hsa-miR-6501-3p,
hsa-miR-4257, hsa-miR-6086, hsa-miR-6499-3p, hsa-miR-3065-5p, hsa-miR-4768-3p, hsa-miR-4649-3p, hsa-miR-5692a, hsa-miR-6799-5p, hsa-miR-4728-5p, hsa-miR-6808-5p, hsa-miR-612, hsa-miR-6778-3p, hsa-miR-665, hsa-miR-1193, hsa-miR-32-5p, hsa-miR-34b-3p, hsa-miR-3667-5p, hsa-miR-25-3p, hsa-miR-7160-5p, hsa-miR-6884-5p, hsa-miR-6500-3p, hsa-miR-7109-3p, hsa-miR-6860, hsa-miR-378a-5p, hsa-miR-4793-3p,
hsa-miR-324-3p, hsa-miR-92a-3p, hsa-miR-3692-3p, hsa-miR-558, hsa-miR-4537, hsa-miR-3689d, hsa-miR-7852-3p, hsa-miR-490-3p, hsa-miR-6886-3p, hsa-miR-744-5p, hsa-miR-2467-3p, hsa-miR-3192-5p, hsa-miR-1976, hsa-miR-3202, hsa-let-7e-5p, hsa-miR-1285-3p, hsa-miR-377-5p, hsa-miR-658, hsa-miR-455-3p, hsa-miR-1910-3p, hsa-miR-339-5p, hsa-miR-4703-3p, hsa-miR-10a-5p, hsa-miR-7703, hsa-miR-508-5p,
hsa-miR-4533, hsa-miR-4725-5p, hsa-miR-1827, hsa-miR-6511a-5p, hsa-miR-4722-5p, hsa-miR-6843-3p, hsa-miR-938, hsa-miR-3929, hsa-miR-6819-3p, hsa-miR-6516-5p, hsa-miR-6785-5p, hsa-miR-8070, hsa-miR-6880-5p, hsa-miR-6759-3p, hsa-miR-7108-3p, hsa-miR-18a-3p, hsa-miR-367-3p, hsa-miR-4696, hsa-miR-7106-5p, hsa-miR-6893-5p, hsa-miR-4487
